Gene set: VAM7
Species: Saccharomyces cerevisiae
Database: YeastEnrichr library PPI Hubs BioGRID 2018
Set type: interaction partners of the named gene

Genes (66):
AKR2, APL5, ARR1, ATG17, AVT2, BEM1, BSP1, CCR4, CDC3, CHM7, DED1, ECM11, EMP47, FRT1, GEF1, GIS2, HSV2, KTR3, MUM2, NNF2, NYV1, PAB1, PEP12, PEP3, PEP5,
RBD2, RPL4A, RPS17B, RPT5, SEC10, SEC17, SEC22, SMY1, SNA3, SNC2, SPC72, SPP1, SSA1, SSA2, SSB1, SSO1, STB2, STE50, TSC11, TVP18, TYE7, VAM3, VAM6, VAM7, VPS16,
VPS21, VPS33, VPS41, VPS68, VPS73, VPS8, VTI1, YGR130C, YIF1, YIP1, YIP5, YKT6, YND1, YOR292C, YPT7, YSW1
